Organism: Homo sapiens
Source: GenCC gene-disease validity submissions

Genes (1):
- KANK2 (KN motif and ankyrin repeat domains 2): limited (unknown, Labcorp Genetics (formerly Invitae)) PMID:24671081; supportive (autosomal recessive, Orphanet) PMID:24671081; limited (autosomal recessive, G2P) PMID:24671081; limited (autosomal recessive, PanelApp Australia) PMID:24671081 PMID:25961457

Disease: wooly hair-palmoplantar keratoderma syndrome
Identifier: MONDO:0014492
